Organism: Drosophila melanogaster
Source: Gene Ontology annotations
Aspect: biological process
Evidence codes: IGI genetic interaction; IMP mutant phenotype

Genes annotated directly (7):
- CecA1 (Cecropin A1): involved in, IGI with CecA1, CecA2, CecB, CecC PMID:34791204
- CanA1 (Calcineurin A1): involved in, IMP PMID:35663981
- Nos (Nitric oxide synthase): involved in, IMP PMID:35663981
- Sting (sting): involved in, IMP PMID:38363133
- CecB (Cecropin B): involved in, IGI with CecA1, CecA2, CecC PMID:34791204
- CecA2 (Cecropin A2): involved in, IGI with CecA1, CecA2, CecB, CecC PMID:34791204
- CecC (Cecropin C): involved in, IGI with CecA1, CecA2, CecB PMID:34791204

GO term: response to Gram-negative bacterium
Any process that results in a change in state or activity of a cell or an organism (in terms of movement, secretion, enzyme production, gene expression, etc.) as a result of a stimulus from a Gram-negative bacterium.
Identifier: GO:0140460
Parent terms: is a response to bacterium
